Relations of Homo sapiens FEZF2 in curated interaction databases, through Pathway Commons

FEZF2 interacts with APP (IntAct) [PMID 31413325, 35914814]; EIF4B (BioGRID) [PMID 29228324]; HDAC1 (BioGRID) [PMID 23677067]; HNF4A (BIND) [PMID 14988562]; TAF1 (BioGRID) [PMID 31753913].